Phenotype: ural vertebra
Species: Danio rerio
Database: ZFIN single-gene phenotypes, by affected structure or process
Description: Vertebrae that are posterior to the preural vertebrae.  There is disagreement whether the diural interpretation or polyural interpretation of the caudal skeleton is what is observed in zebrafish. These two interpretations lead to differences in counting the ural vertebrae.   Diural interpretations consider the basic bauplan of the caudal fin to be composed of an anterior centrum (preural centrum 1 + ural centrum 1) supporting the parhypural and hypurals 1 and 2 and a posterior centrum supporting hypurals 3 -5 or 3-6  with variations in hypural number due to fusion or loss. From the polyural perspective, the teleost caudal fin is considered an evolutionary derivation of a fully metameristic caudal fin in which each hypural is supported by a single ural centrum with its own neural arch.
Identifier: ZFA:0005959
Parent terms: is a vertebra; part of caudal fin skeleton
Aspect: zebrafish anatomy

Genes whose perturbation gives this phenotype (2):
- hoxc13a (homeobox C13a): (lacks parts or has fewer parts of type uroneural) hoxc13a<udc5/udc5> ZDB-PUB-240120-4
- hoxb13a (homeobox B13a): (lacks parts or has fewer parts of type uroneural) hoxb13a<udc4/udc4> ZDB-PUB-240120-4; (increased amount) hoxb13a<udc4/udc4> ZDB-PUB-240120-4
